Disease: Congenital alveolar capillary dysplasia
Species: Homo sapiens
Database: Orphanet rare diseases and associated genes
Description: Congenital alveolar capillary dysplasia (ACD) is a rare and fatal developmental lung disease characterized by respiratory distress in neonates due to refractory hypoxemia and severe pulmonary arterial hypertension.
Identifier: ORPHA:210122
Parent terms: is a Genetic interstitial lung disease; is a Primary interstitial lung disease specific to childhood due to alveolar vascular disorder

Associated genes (1):
- FOXF1 (forkhead box F1): disease-causing germline mutation(s), PMID:19500772 PMID:23505205
